Organism: Drosophila melanogaster
Source: FlyBase phenotype annotations (phenotypic class, or the anatomical structure affected)

Genes whose perturbation gives this phenotype (35):
- Ace (Acetylcholine esterase): Ace<j50> PMID:14507965
- Adar (Adenosine deaminase acting on RNA): Adar<5G1> (larval stage) PMID:24137011
- ChAT (Choline acetyltransferase): ChAT<ts2> (heat sensitive) PMID:11222642
- comm (commissureless): comm<5> PMID:10769225
- CycA (Cyclin A): CycA<04335> (precursor) PMID:10331986
- D (Dichaete): D<r72> PMID:12183374
- Delta (delta): Delta<3> PMID:9550718
- dnc (dunce): Pde4<dnc-1> PMID:14507965; Pde4<dnc-2> PMID:14507965
- dock (dreadlocks): dock<04723> (embryonic stage) PMID:26460947
- Eaat1 (Excitatory amino acid transporter 1): Eaat1<SM2> PMID:20980602
- eve (even skipped): eve<ΔRP2A> PMID:16540509; eve<ΔRP2A> PMID:24560702; eve<3> PMID:24560702
- fand (fandango): fand<05488> PMID:9636088
- Fas3 (Fasciclin 3): Fas3<HF-ET> PMID:9374410; Fas3<Mhc.PC> PMID:9374410; Fas3<hs.PK> PMID:9374410
- gcm (glial cells missing): gcm<ΔP1> PMID:11783993
- gsb (gooseberry): gsb<hs.PZ> (heat sensitive) PMID:8026326; gsb<IIX62> PMID:8026326
- gsb-n (gooseberry-neuro): gsb-n<hs.PZ> PMID:8026326
- hb (hunchback): hb<12> PMID:11861485
- insc (inscuteable): insc<22> (ectopic, somatic clone) PMID:19782677
- jus (julius seizure): jus<iso7.8> PMID:21451059
- mam (mastermind): mam<10> PMID:9550718
- mas (masquerade): mas<154> PMID:8817456; mas<x124> PMID:8817456; mas<xs76> PMID:8817456
- N (Notch): N<55e11> (ectopic, somatic clone) PMID:19782677; N<int.hs> (heat sensitive) PMID:10534619; N<55e11> (somatic clone, increased number) PMID:11262244; 1 more
- Nrg (Neuroglian): Nrg<l10> (heat sensitive) PMID:9058324; Nrg<l7> PMID:9058324; Nrg<l4> PMID:9058324
- numb (numb): numb<2> (germline clone) PMID:10534619; numb<4> (germline clone) PMID:10534619
- Pak (p21-activated kinase): Pak<6-2> (embryonic stage) PMID:26460947
- Ppt1 (Palmitoyl-protein thioesterase 1): Ppt1<A179T> (embryonic stage 11, increased number) PMID:21203506; Ppt1<A179T> (embryonic stage 16) PMID:21203506; Ppt1<S77F> (embryonic stage 11, increased number) PMID:21203506; 2 more
- pros (prospero): pros<m2> PMID:1673362; pros<m1> PMID:1673362; pros<m4> PMID:1673362; 3 more
- pum (pumilio): pum<bem> PMID:15470135
- Rca1 (Regulator of cyclin A1): Rca1<03300> (precursor) PMID:10331986
- robo1 (roundabout 1): robo1<4> PMID:10769225
- sli (slit): sli<GA20> PMID:11688564; sli<2> PMID:11688564; sli<2> PMID:10102267
- SoxN (SoxNeuro): SoxN<GA1192> PMID:12183372
- spdo (sanpodo): spdo<G104> PMID:9550718
- stg (string): stg<6> (precursor) PMID:10331986
- vnd (ventral nervous system defective): vnd<hs.PM> PMID:9832511; vnd<D38> PMID:9832512

Phenotype: larval DA1 motor neuron
Motor neuron that is born from the first GMC to bud from neuroblast NB1-1 (GMC1-1a) in thoracic and abdominal segments and is part of the Notch OFF hemilineage (Skeath and Doe, 1998). It has a large round cell body that sits at the dorsal surface of the CNS, in the next anterior segment to the muscle it innervates, just posterior to the posterior commissure and longitudinal connective (Schmid et al., 1999; Zarin and Labrador, 2019). It innervates dorsal acute muscle 1 (DA1; muscle 1) (Landgraf et al., 1997). It expresses even-skipped (Manning et al., 2012).
Identifier: FBbt:00001447
Synonyms: aCC motoneuron; aCC neuron; anterior corner cell; DA1 motor neuron; MN-DA1; MN1-Ib
Parent terms: is a type Ib motor neuron; is a lineage NB1-1 primary motor neuron; is a Notch OFF hemilineage primary neuron; is a larval internal muscle motor neuron
